# Chromosome 18 trisomy 18p

Organism: Homo sapiens
Source: Enrichr library Rare Diseases AutoRIF ARCHS4 Predictions
Set type: genes associated with a disease
Resource: https://amp.pharm.mssm.edu/geneshot/

Genes (200):
ABCC8, ADAM10, ADAMTS1, ADAMTS2, AKR1B15, ALDH1L2, ANXA5, ANXA7, AP002962.1, APOL6, ARHGAP1, ARHGAP10, ARL1, ARSJ, ATL3, ATP10A, ATP2B4, ATP8B1, B3GNT9, B4GALT1, B4GALT4, CALCOCO2, CALD1, CALHM5, CALU,
CAST, CCDC169, CCDC80, CD248, CD46, CD59, CD63, CDC42EP3, CDH11, CEMIP, CLMP, COBLL1, COL12A1, COL6A2, COPB1, COPZ2, CREB3L1, CREB3L2, CRIM1, CSNK1A1, CTBS, CTHRC1, CYB5R4, CYBRD1, CYLD,
DCUN1D1, DDR2, DEPP1, DLC1, DNAJB14, DNAJC10, DNAJC13, DNAJC15, DNAJC3, EFCAB14, EFEMP2, EHD2, ELL2, EMILIN1, EPG5, FAM114A1, FAM180A, FAP, FBLN5, FBN1, FERMT2, FHIP2A, FKBP9, FNDC3B, FNIP1,
FRMD6, FSTL1, GALNT5, GAS6, GDF3, GLS, GNAT1, GNG12, GOLGB1, GPX3, GREM1, HEXA, IGFBP6, IL6ST, IMPG1, ITGA11, ITGB1, ITGBL1, ITPRIPL2, JCAD, JMJD1C, KDELR3, LAMA4, LAYN, LCLAT1,
LIMA1, LMO7, LOX, LOXL2, LPIN1, LTBP2, MAP3K2, MEIOC, MIER1, MMP14, MRGPRF, MXRA8, MYLK, MYOF, N4BP2L2, NEK7, OCLN, OXTR, P3H2, P4HA2, PALM2AKAP2, PAPSS2, PARP9, PARVA, PDXDC2P,
PGM3, PI16, PKD2, PODN, PPFIBP1, PRRX2, PSG5, PTEN, PTPRU, QPCT, RAB11FIP5, RAB3B, RANBP2, RCN3, RCVRN, RECK, REEP3, RGPD6, RGPD8, RLBP1, RP11-568K15.1, SAMD12, SAR1B, SCG5, SEC22B,
SEC24D, SEC31A, SEL1L, SELENOM, SEMA3E, SEMA5A, SERINC3, SERPINE2, SGMS2, SLC30A7, SLC9D1, SMARCA2, SMPD1, SNX18, SP100, SPG11, SSH1, SSR1, SUMF1, SUSD6, TAGLN, TBL1XR1, TESK1, TGFBI, THBS1,
TIPARP, TMEM119, TMEM165, TMEM263, TMEM59, TRAM1, TRIP11, TRPM7, TUT7, TWIST2, TWSG1, UBE4A, UCN3, UGT1A10, UHMK1, USP53, VAMP3, VASN, VEGFC, VIT, VPS13C, WTAP, YPEL2, ZC3H11A, ZNF571
